# angiotensin-mediated vasodilation involved in regulation of systemic arterial blood pressure

Organism: Rattus norvegicus
Source: Gene Ontology annotations
Aspect: biological process
Evidence codes: ISO sequence orthology

The process that increases the diameter of a blood vessel via the renin-angiotensin system.

Genes annotated directly (5):
- Mas1 (MAS1 proto-oncogene, G protein-coupled receptor): involved in, ISO
- Agtr2 (angiotensin II receptor, type 2): acts upstream of or within, ISO | involved in, ISO
- Mrgprd (MAS related GPR family member D): involved in, ISO
- Agt (angiotensinogen): involved in, ISO
- G6pd (glucose-6-phosphate dehydrogenase): acts upstream of or within, ISO

Identifier: GO:0002033
Synonyms: vasodilation by angiotensin involved in regulation of systemic arterial blood pressure
Parent terms: is a negative regulation of systemic arterial blood pressure; is a vasodilation; part of maintenance of blood vessel diameter homeostasis by renin-angiotensin
